Gene set: MP_ABNORMAL_CELIAC_ARTERY_MORPHOLOGY
Species: Mus musculus
Database: MSigDB 2026.2.Mm, Mammalian Phenotype Ontology
Description: any structural anomaly of the short, thick trunk which arises from the front of the abdominal aorta immediately below the aortic opening in the diaphragm; it lies below the liver and on the upper border of the pancreas and branches into the left gastric, hepatic, and splenic arteries
Exact source: MP:0013854

Members (6):
Chtop, Ehbp1l1, H13, Morc2a, Psph, Sh3pxd2a
